Organism: Homo sapiens
Source: miEAA, GO Annotations indirect mature

microRNAs (131):
- hsa-miR-6513-5p
- hsa-miR-877-3p
- hsa-miR-6514-3p
- hsa-miR-484
- hsa-miR-30b-5p
- hsa-miR-302a-5p
- hsa-miR-3197
- hsa-miR-1343-3p
- hsa-miR-6785-5p
- hsa-miR-297
- hsa-miR-20a-5p
- hsa-miR-887-5p
- hsa-let-7i-5p
- hsa-miR-217-5p
- hsa-miR-548q
- hsa-miR-505-3p
- hsa-miR-3689a-3p
- hsa-miR-4284
- hsa-miR-6779-5p
- hsa-miR-6847-3p
- hsa-miR-6782-5p
- hsa-miR-6516-5p
- hsa-miR-190a-5p
- hsa-miR-100-5p
- hsa-miR-299-3p
- hsa-miR-483-3p
- hsa-miR-1260b
- hsa-miR-7156-5p
- hsa-miR-6780a-5p
- hsa-miR-7159-5p
- hsa-miR-665
- hsa-miR-30c-2-3p
- hsa-let-7e-5p
- hsa-miR-29a-3p
- hsa-miR-485-5p
- hsa-miR-30c-5p
- hsa-miR-3689c
- hsa-miR-6851-5p
- hsa-miR-28-5p
- hsa-miR-26a-5p
- hsa-miR-603
- hsa-miR-17-5p
- hsa-miR-155-5p
- hsa-let-7c-5p
- hsa-miR-6771-3p
- hsa-miR-92a-3p
- hsa-miR-10a-3p
- hsa-miR-3913-5p
- hsa-miR-450a-1-3p
- hsa-miR-133a-3p
- hsa-miR-7106-5p
- hsa-miR-7977
- hsa-miR-129-5p
- hsa-miR-6884-5p
- hsa-miR-190b-5p
- hsa-miR-4478
- hsa-miR-1273h-5p
- hsa-miR-567
- hsa-miR-223-5p
- hsa-miR-200a-3p
- hsa-miR-6086
- hsa-miR-6788-5p
- hsa-miR-3065-5p
- hsa-miR-4711-3p
- hsa-miR-18b-5p
- hsa-miR-30a-5p
- hsa-miR-19a-3p
- hsa-miR-130b-5p
- hsa-miR-27a-3p
- hsa-miR-30b-3p
- hsa-miR-3689b-3p
- hsa-miR-6880-5p
- hsa-miR-128-3p
- hsa-miR-218-5p
- hsa-miR-377-5p
- hsa-miR-3929
- hsa-miR-6765-5p
- hsa-miR-149-5p
- hsa-miR-149-3p
- hsa-miR-6811-3p
- hsa-miR-6134
- hsa-miR-4753-3p
- hsa-miR-3122
- hsa-miR-6867-5p
- hsa-miR-6739-3p
- hsa-miR-301b-3p
- hsa-miR-24-3p
- hsa-miR-1-3p
- hsa-miR-1277-5p
- hsa-miR-429
- hsa-miR-148b-3p
- hsa-miR-6883-5p
- hsa-miR-140-5p
- hsa-miR-7160-5p
- hsa-miR-342-3p
- hsa-miR-576-5p
- hsa-miR-5011-5p
- hsa-miR-200b-3p
- hsa-miR-377-3p
- hsa-miR-130b-3p
- hsa-miR-19b-3p
- hsa-miR-199a-3p
- hsa-miR-455-3p
- hsa-miR-193b-3p
- hsa-miR-4649-3p
- hsa-miR-539-5p
- hsa-miR-574-5p
- hsa-miR-29b-3p
- hsa-miR-6499-3p
- hsa-miR-185-5p
- hsa-miR-190a-3p
- hsa-miR-6840-3p
- hsa-miR-4273
- hsa-miR-126-3p
- hsa-miR-4728-5p
- hsa-miR-7847-3p
- hsa-miR-1264
- hsa-miR-4662a-3p
- hsa-miR-18a-5p
- hsa-miR-98-5p
- hsa-miR-6799-5p
- hsa-miR-26b-5p
- hsa-miR-30c-1-3p
- hsa-miR-1305
- hsa-miR-148a-3p
- hsa-miR-421
- hsa-miR-6783-3p
- hsa-miR-214-5p
- hsa-miR-3689d
- hsa-miR-211-3p
- hsa-miR-152-3p

microRNA set: negative regulation of vascular associated smooth muscle cell apoptotic process (GO:1905460)
